adenylate cyclase-activating G protein-coupled receptor signaling pathway
Nakaseomyces glabratus CBS 138, Gene Ontology annotations

A G protein-coupled receptor signaling pathway in which the signal is transmitted via the activation of adenylyl cyclase activity which results in an increase in the intracellular concentration of cyclic AMP (cAMP). This pathway is negatively regulated by phosphodiesterase, which cleaves cAMP and terminates the signaling.

Identifier: GO:0007189
Synonyms: adenylate cyclase-activating GPCR signaling pathway; G protein signaling, adenylate cyclase activating pathway; G protein signaling, adenylyl cyclase activating pathway; G protein signalling, adenylate cyclase activating pathway; G protein signalling, adenylyl cyclase activating pathway; G-protein signaling, adenylate cyclase activating pathway
Parent terms: is a adenylate cyclase-modulating G protein-coupled receptor signaling pathway
Child terms with annotated genes: adenylate cyclase-activating glucose-activated G protein-coupled receptor signaling pathway (5)
Aspect: biological process
Evidence codes: IEA electronic annotation

Genes annotated directly (2):
- CAGL0G09020g: acts upstream of or within, IEA
- BCY1 (cAMP-dependent protein kinase regulatory subunit BCY1): acts upstream of or within, IEA

Further genes annotated to more specific terms (4):
CAGL0D03168g, CAGL0I08195g, CAGL0K09790g, CAGL0L10230g
